Organism: Homo sapiens
Source: miEAA, miRWalk Pathways mature

microRNAs (308):
hsa-miR-515-3p, hsa-miR-1285-3p, hsa-miR-135b-5p, hsa-miR-1914-3p, hsa-miR-657, hsa-miR-146a-5p, hsa-miR-182-5p, hsa-miR-133a-3p, hsa-miR-129-5p, hsa-miR-124-3p, hsa-miR-296-3p, hsa-miR-184, hsa-miR-34c-5p, hsa-miR-3929, hsa-miR-210-3p, hsa-miR-181c-5p, hsa-miR-505-3p, hsa-miR-433-3p, hsa-miR-122-5p, hsa-miR-15a-5p, hsa-miR-423-3p, hsa-miR-141-3p, hsa-miR-140-5p, hsa-miR-29a-3p, hsa-miR-1245a,
hsa-miR-494-3p, hsa-miR-150-5p, hsa-miR-224-5p, hsa-let-7c, hsa-mir-106b, hsa-miR-488-5p, hsa-miR-200a-3p, hsa-miR-99a-5p, hsa-miR-17-5p, hsa-miR-27b-3p, hsa-miR-155-5p, hsa-miR-181d-5p, hsa-miR-320b, hsa-miR-92b-3p, hsa-miR-24-3p, hsa-miR-424-5p, hsa-miR-194-5p, hsa-miR-302b-3p, hsa-miR-30c-5p, hsa-miR-302d-3p, hsa-miR-197-3p, hsa-miR-208a-3p, hsa-miR-378a-5p, hsa-miR-99b-5p, hsa-miR-622,
hsa-miR-449b-5p, hsa-miR-16-2-3p, hsa-miR-92a-3p, hsa-miR-139-5p, hsa-miR-520a-3p, hsa-miR-196a-5p, hsa-miR-3943, hsa-miR-455-3p, hsa-miR-941, hsa-miR-542-5p, hsa-miR-186-5p, hsa-miR-106b-3p, hsa-miR-96-5p, hsa-miR-374a-5p, hsa-miR-106a-5p, hsa-miR-671-5p, hsa-miR-1-3p, hsa-miR-193b-5p, hsa-miR-483-5p, hsa-miR-342-5p, hsa-miR-133b, hsa-miR-484, hsa-miR-421, hsa-miR-196b-5p, hsa-miR-34b-3p,
hsa-miR-346, hsa-miR-4326, hsa-miR-744-3p, hsa-let-7a-5p, hsa-miR-138-5p, hsa-miR-330-5p, hsa-miR-10a-5p, hsa-miR-520g-3p, hsa-miR-19a-3p, hsa-miR-34a-5p, hsa-miR-449c-5p, hsa-miR-548d-3p, hsa-miR-31-3p, hsa-miR-92a-1-5p, hsa-miR-30e-5p, hsa-miR-380-5p, hsa-miR-181b-5p, hsa-miR-193b-3p, hsa-miR-193a-3p, hsa-miR-605-5p, hsa-miR-125b-5p, hsa-miR-652-3p, hsa-miR-21-5p, hsa-miR-1262, hsa-miR-214-3p,
hsa-mir-31, hsa-miR-151a-3p, hsa-miR-935, hsa-miR-149-3p, hsa-miR-335-5p, hsa-miR-148a-3p, hsa-miR-205-5p, hsa-miR-9-3p, hsa-miR-491-5p, hsa-miR-212-3p, hsa-miR-639, hsa-miR-199a-3p, hsa-miR-483-3p, hsa-miR-769-3p, hsa-miR-181a-5p, hsa-miR-1303, hsa-miR-328-3p, hsa-miR-34b-5p, hsa-miR-338-3p, hsa-miR-342-3p, hsa-miR-24-2-5p, hsa-miR-218-5p, hsa-miR-192-5p, hsa-miR-18b-5p, hsa-miR-152-3p,
hsa-miR-206, hsa-miR-200b-3p, hsa-miR-32-5p, hsa-miR-569, hsa-miR-519b-3p, hsa-let-7f-5p, hsa-miR-542-3p, hsa-miR-216a-5p, hsa-miR-200c-3p, hsa-miR-513a-3p, hsa-miR-301a-3p, hsa-miR-20b-5p, hsa-miR-30a-5p, hsa-miR-136-5p, hsa-miR-4284, hsa-miR-30a-3p, hsa-miR-449a, hsa-miR-708-5p, hsa-miR-630, hsa-miR-340-5p, hsa-miR-302c-3p, hsa-miR-16-1-3p, hsa-miR-1914-5p, hsa-miR-185-5p, hsa-miR-1229-3p,
hsa-miR-296-5p, hsa-miR-93-5p, hsa-miR-331-5p, hsa-miR-345-5p, hsa-miR-302a-3p, hsa-miR-125a-5p, hsa-miR-1296-5p, hsa-miR-132-3p, hsa-miR-375-3p, hsa-miR-942-5p, hsa-miR-519c-3p, hsa-miR-412-3p, hsa-miR-203a-3p, hsa-miR-326, hsa-miR-16-5p, hsa-miR-31-5p, hsa-miR-1180-3p, hsa-miR-365a-3p, hsa-miR-320c, hsa-miR-30b-5p, hsa-let-7g-5p, hsa-miR-17-3p, hsa-miR-142-3p, hsa-miR-532-3p, hsa-miR-106b-5p,
hsa-miR-27a-3p, hsa-miR-30d-5p, hsa-miR-9-5p, hsa-miR-520b-3p, hsa-miR-383-5p, hsa-miR-299-5p, hsa-miR-183-5p, hsa-miR-519d-3p, hsa-miR-144-3p, hsa-miR-885-5p, hsa-miR-744-5p, hsa-miR-29b-3p, hsa-miR-373-3p, hsa-miR-1301-3p, hsa-miR-376a-5p, hsa-miR-137-3p, hsa-miR-107, hsa-miR-23a-3p, hsa-miR-301b-3p, hsa-mir-491, hsa-miR-654-3p, hsa-miR-153-3p, hsa-miR-504-5p, hsa-miR-590-5p, hsa-miR-615-3p,
hsa-miR-363-3p, hsa-let-7i-5p, hsa-miR-217-5p, hsa-miR-320a-3p, hsa-miR-760, hsa-miR-33a-5p, hsa-miR-18a-3p, hsa-let-7e-5p, hsa-miR-423-5p, hsa-miR-562, hsa-miR-100-5p, hsa-miR-143-3p, hsa-miR-331-3p, hsa-miR-378a-3p, hsa-miR-190a-5p, hsa-miR-149-5p, hsa-miR-140-3p, hsa-miR-940, hsa-miR-215-5p, hsa-miR-19b-1-5p, hsa-miR-130b-3p, hsa-miR-103a-3p, hsa-miR-130a-3p, hsa-miR-559, hsa-miR-520h,
hsa-miR-30e-3p, hsa-let-7b, hsa-miR-612, hsa-miR-374b-5p, hsa-miR-454-3p, hsa-miR-769-5p, hsa-miR-30c-2-3p, hsa-miR-376b-3p, hsa-miR-25-3p, hsa-miR-199b-5p, hsa-let-7e, hsa-miR-877-3p, hsa-miR-298, hsa-miR-199a-5p, hsa-miR-222-3p, hsa-miR-429, hsa-miR-877-5p, hsa-let-7b-5p, hsa-miR-221-3p, hsa-miR-324-5p, hsa-miR-195-5p, hsa-miR-497-5p, hsa-miR-208b-3p, hsa-miR-34a-3p, hsa-miR-519a-3p,
hsa-miR-15b-5p, hsa-miR-148b-3p, hsa-miR-26a-5p, hsa-miR-608, hsa-miR-361-5p, hsa-miR-204-5p, hsa-miR-147a, hsa-miR-7-5p, hsa-miR-376c-3p, hsa-miR-1260b, hsa-miR-23b-3p, hsa-miR-22-3p, hsa-miR-134-5p, hsa-miR-146b-3p, hsa-miR-128-3p, hsa-miR-3934-5p, hsa-miR-519e-3p, hsa-miR-28-5p, hsa-let-7c-5p, hsa-miR-191-5p, hsa-miR-503-5p, hsa-miR-145-5p, hsa-miR-26b-5p, hsa-miR-223-3p, hsa-miR-146b-5p,
hsa-miR-93-3p, hsa-miR-1226-3p, hsa-miR-572, hsa-miR-130b-5p, hsa-miR-485-5p, hsa-miR-376a-3p, hsa-miR-337-3p, hsa-miR-766-3p, hsa-miR-425-5p, hsa-miR-362-3p, hsa-miR-29c-3p, hsa-miR-10b-5p, hsa-miR-372-3p, hsa-miR-675-5p, hsa-miR-633, hsa-miR-98-5p, hsa-miR-129-1-3p, hsa-miR-19b-3p, hsa-miR-193a-5p, hsa-miR-126-3p, hsa-miR-18a-5p, hsa-miR-324-3p, hsa-miR-505-5p, hsa-miR-135a-5p, hsa-miR-451a,
hsa-mir-106a, hsa-miR-501-5p, hsa-miR-20a-5p, hsa-miR-101-3p, hsa-miR-1908-5p, hsa-let-7d-5p, hsa-miR-330-3p, hsa-miR-500a-3p

microRNA set: hsa05200 Pathways in cancer
